Organism: Sus scrofa
Source: Gene Ontology annotations
Aspect: biological process
Evidence codes: IEA electronic annotation

Genes annotated directly (1):
- MYLK3 (myosin light chain kinase 3): involved in, IEA

Further genes annotated to more specific terms (12):
VDAC2 BLOC1S2 RHOT2 HIP1R STPG1 LAPTM5 LRRK2 GSK3A BNIP3 BOK SPG7 ATF2

GO term: positive regulation of membrane permeability
Any process that activates or increases the frequency, rate or extent of the passage or uptake of molecules by a membrane.
Identifier: GO:1905710
Parent terms: is a regulation of membrane permeability
Child terms with annotated genes: positive regulation of mitochondrial membrane permeability (11); positive regulation of lysosomal membrane permeability (1)
